Organism: Homo sapiens
Source: DisGeNET, all sources
Class: Sign or Symptom

Score below 0.1, mostly text-mined (23):
BDNF COMT PCDH19 APOE OPN1SW CD28 CRP CTLA4 ACE FKBP5 HTR1A KCNK3 OXTR PRKG2 SLC6A3 SLC6A4 TACR1 KCNK5 EBI3 TRIM32 FTO MCIDAS MIR137

Disease: Affective Symptoms
UMLS: C0001726
